TARBP1 (Homo sapiens): relations recorded in curated interaction databases

TARBP1 interacts with ABLIM3 (BioGRID) [PMID 33961781]; AKAP1 (BioGRID) [PMID 34079125]; ATXN7L1 (BioGRID) [PMID 33961781]; BAG6 (IntAct/BioGRID) [PMID 26496610]; BSG (IntAct/BioGRID) [PMID 26186194, 28514442, 33961781]; C3orf18 (BioGRID) [PMID 33961781]; CCNF (BioGRID) [PMID 36114006]; CD79B (IntAct/BioGRID) [PMID 28514442]; CHMP4B (IntAct/BioGRID) [PMID 26496610]; CIT (BioGRID) [PMID 31586073]; CMKLR1 (BioGRID) [PMID 33961781]; CREB3L3 (BioGRID) [PMID 33961781]; CSPG5 (BioGRID) [PMID 33961781]; CTDP1 (IntAct/BioGRID) [PMID 31240132]; CUL3 (BioGRID) [PMID 35563538]; CXCR4 (BioGRID) [PMID 33961781]; CYB5B (BioGRID) [PMID 33961781]; DLG3 (BioGRID) [PMID 33961781]; DLK2 (IntAct/BioGRID) [PMID 28514442, 33961781]; EFNA4 (BioGRID) [PMID 33961781]; EGLN3 (BioGRID) [PMID 26972000]; ERG (IntAct) [PMID 35914814]; FAF2 (IntAct/BioGRID) [PMID 26186194, 28514442, 33961781]; FAM234A (BioGRID) [PMID 33961781]; FASN (BioGRID) [PMID 26344197].
TARBP1 interacts with FIS1 (BioGRID) [PMID 33961781]; GET3 (BioGRID) [PMID 26344197]; GMNN (IntAct/BioGRID) [PMID 28514442, 33961781]; GPR17 (BioGRID) [PMID 33961781]; GPR182 (BioGRID) [PMID 33961781]; GYPA (BioGRID) [PMID 33961781]; H2AP (BioGRID) [PMID 33961781]; HCST (BioGRID) [PMID 33961781]; HNRNPD (IntAct/BioGRID) [PMID 26496610]; HSF4 (IntAct/BioGRID) [PMID 25036637]; HSPA5 (IntAct/BioGRID) [PMID 30021884]; IFT20 (BioGRID) [PMID 33961781]; KIF14 (BioGRID) [PMID 31586073]; LMBR1L (BioGRID) [PMID 31073040]; LYPD3 (IntAct/BioGRID) [PMID 26186194, 28514442, 33961781]; NEFH (IntAct/BioGRID) [PMID 28514442, 33961781]; NPTN (BioGRID) [PMID 33961781]; NR3C1 (BioGRID) [PMID 31182584]; OCIAD1 (BioGRID) [PMID 33961781]; OPALIN (BioGRID) [PMID 33961781]; OSTM1 (BioGRID) [PMID 33961781]; PA2G4 (IntAct/BioGRID) [PMID 30021884]; PBXIP1 (BioGRID) [PMID 33961781]; PIH1D1 (BioGRID) [PMID 28515276]; PIM1 (IntAct/BioGRID) [PMID 32707033].
TARBP1 interacts with PLA2G10 (IntAct/BioGRID) [PMID 28514442, 33961781]; PLEKHA4 (BioGRID) [PMID 31091453]; PNMA8A (BioGRID) [PMID 33961781]; PRNP (BioGRID) [PMID 36543142]; RAB6B (IntAct/BioGRID) [PMID 28514442, 33961781]; RASL10B (IntAct/BioGRID) [PMID 28514442]; RGS20 (IntAct/BioGRID) [PMID 28514442]; RP2 (BioGRID) [PMID 26186194]; SASS6 (IntAct/BioGRID) [PMID 26638075, 34079125]; SAXO5 (IntAct/BioGRID) [PMID 28514442]; SCGB2A2 (IntAct/BioGRID) [PMID 28514442]; SCN2B (IntAct/BioGRID) [PMID 26186194, 28514442]; SCN3B (IntAct/BioGRID) [PMID 28514442, 33961781]; SLA2 (BioGRID) [PMID 33961781]; SLC2A12 (IntAct/BioGRID) [PMID 28514442]; SREK1 (BioGRID) [PMID 14559993]; SYNCRIP (IntAct/BioGRID) [PMID 26496610]; TAFA3 (IntAct/BioGRID) [PMID 28514442, 33961781]; TARS1 (BioGRID) [PMID 26344197]; TNFRSF17 (IntAct/BioGRID) [PMID 28514442, 33961781]; VSIG1 (IntAct/BioGRID) [PMID 28514442, 33961781]; WDR48 (IntAct/BioGRID) [PMID 19615732]; ZRANB1 (BioGRID) [PMID 35944360].